# mannosyl-oligosaccharide 1,2-alpha-mannosidase activity

Organism: Danio rerio
Source: Gene Ontology annotations
Aspect: molecular function
Evidence codes: IBA biological aspect of ancestor; IEA electronic annotation

Catalysis of the hydrolysis of the terminal (1->2)-linked alpha-D-mannose residues in an oligo-mannose oligosaccharide.

Genes annotated directly (2):
- edem2 (ER degradation enhancing alpha-mannosidase like protein 2): enables, IEA
- edem1 (ER degradation enhancing alpha-mannosidase like protein 1): enables, IEA

Genes annotated directly: enables, IEA; IBA (6):
edem3 man1a1 man1a2 man1b1a man1b1b si:ch211-282j22.3

Identifier: GO:0004571
Parent terms: is a mannosyl-oligosaccharide mannosidase activity
